GO term: positive regulation of collateral sprouting in absence of injury
Species: Rattus norvegicus
Database: Gene Ontology annotations
Description: Any process that activates or increases the frequency, rate or extent of collateral sprouting in the absence of injury.
Identifier: GO:0048697
Synonyms: up regulation of collateral sprouting in the absence of injury; up-regulation of collateral sprouting in the absence of injury; upregulation of collateral sprouting in the absence of injury
Parent terms: is a positive regulation of collateral sprouting; is a regulation of collateral sprouting in absence of injury
Regulates: positively regulates collateral sprouting in absence of injury
Aspect: biological process
Evidence codes: ISO sequence orthology

Genes annotated directly (2):
- Wnt3 (Wnt family member 3): acts upstream of or within, ISO
- Wnt3a (Wnt family member 3A): acts upstream of or within, ISO
